Organism: Homo sapiens
Source: TFLink, small- and large-scale evidence

Targets (2436):
A2M, AAAS, AARS2, AASDH, ABCA3, ABCA4, ABCB10, ABCB6, ABCB9, ABCD3, ABCD4, ABHD12, ABHD13, ABHD14B, ABHD16A, ABHD3, ABHD5, ABITRAM, ABLIM2, ABR, ABT1, ACAA1, ACAD9, ACBD4, ACBD5,
ACE2, ACKR2, ACLY, ACOT13, ACOT6, ACOT7, ACOX2, ACOX3, ACP2, ACSL3, ACSL6, ACSS2, ACTL6B, ACTR3, ACY1, ADAM28, ADAM9, ADAP2, ADAT2, ADCK1, ADGRA3, ADGRB3, ADGRG3, ADGRG6, ADGRG7,
ADGRL1, ADH4, ADIPOR2, ADK, ADNP, ADPGK, ADPRS, ADRA1D, ADRM1, ADSL, ADSS1, AFF4, AGK, AGMAT, AGPAT5, AGPS, AGT, AHCTF1, AHSA2P, AHSG, AIDA, AIFM2, AIMP2, AJUBA, AK3,
AK9, AKAIN1, AKAP1, AKAP10, AKAP11, AKAP9, AKR1A1, AKT2, AKTIP, ALAD, ALAS1, ALCAM, ALDH1B1, ALDH3A2, ALDOA, ALG1, ALG10, ALG10B, ALG11, ALG12, ALG1L1P, ALG5, ALG9, ALKBH1, ALKBH2,
ALKBH3, ALYREF, AMACR, AMBP, AMBRA1, ANAPC11, ANAPC16, ANAPC5, ANGEL1, ANGPTL8, ANKHD1, ANKLE2, ANKRD1, ANKRD13A, ANKRD20A4P, ANKRD23, ANKRD24, ANKRD39, ANKRD40, ANKRD46, ANKS3, ANO10, ANP32E, ANXA4, AP1M1,
AP1S1, AP3M2, AP3S1, AP3S2, AP4M1, AP5S1, APBA1, APBB2, API5, APMAP, APOA1, APOB, APOC2, APOC4, APOF, APOH, APPL1, AQP10, ARB2A, ARF3, ARFGAP1, ARFIP2, ARFRP1, ARGLU1, ARHGAP18,
ARHGAP24, ARHGEF1, ARHGEF12, ARHGEF39, ARHGEF7, ARID1A, ARID5B, ARL14EP, ARL2BP, ARL5B, ARL6IP5, ARL8B, ARMC5, ARMC7, ARMH3, ARNT, ARRB1, ARRDC3, ARRDC4, ARSB, ASAH1, ASB1, ASB3, ASB6, ASCC1,
ASDURF, ASF1A, ASGR1, ASL, ASMTL, ASNSD1, ASPH, ASPSCR1, ASXL1, ASXL2, ATAD2, ATF3, ATF4, ATF6, ATG12, ATG16L1, ATG4B, ATIC, ATMIN, ATOX1, ATP13A4, ATP23, ATP5IF1, ATP5MC2, ATP5MC3,
ATP5MJ, ATP6V0B, ATP6V0D1, ATP6V1C1, ATP7B, ATR, ATXN2L, AURKA, AURKAIP1, AVPI1, B3GAT3, B4GALNT1, B4GALT4, BANF1, BARHL1, BATF2, BAZ2A, BBLN, BBOX1, BBS1, BCAR3, BCKDHA, BCKDK, BCL2L11, BCO2,
BECN1, BEND3, BEND6, BICDL1, BIRC2, BIRC5, BLOC1S5, BLOC1S5-TXNDC5, BLOC1S6, BMERB1, BMF, BMI1, BMPR1A, BMS1, BNIP1, BOD1L1, BORA, BORCS7, BORCS7-ASMT, BORCS8, BPHL, BPIFB2, BRD2, BRF2, BRIX1,
BROX, BRSK2, BTAF1, BTBD16, BTG3, BTK, BUD13, C11orf52, C11orf68, C11orf71, C11orf98, C12orf57, C14orf93, C17orf75, C18orf21, C18orf54, C19orf53, C19orf73, C1orf52, C2CD5, C2orf76, C3orf38, C5orf63, C6orf62, C7orf25,
C8orf33, C8orf76, CA5A, CAB39, CABLES2, CADM1, CALD1, CALM1, CALM2, CALM3, CALML4, CAMLG, CANT1, CAPNS1, CAPS2, CARD19, CARINH, CASTOR3P, CATSPERB, CATSPERD, CBFA2T2, CBX2, CBX5, CCAR2, CCDC102B,
CCDC12, CCDC124, CCDC126, CCDC150, CCDC159, CCDC192, CCDC40, CCDC47, CCDC57, CCDC59, CCDC63, CCDC74A, CCDC82, CCDC83, CCDC88A, CCDC88B, CCDC88C, CCDC97, CCL20, CCN2, CCNG2, CCNL1, CCNT1, CCT4, CCT6A,
CCT8, CCZ1, CCZ1B, CD274, CDC16, CDC25C, CDC50A, CDCA5, CDCA7, CDIP1, CDIPT, CDK11A, CDK12, CDK4, CDK5RAP1, CDK5RAP2, CDK5RAP3, CDKL3, CDKN1B, CDKN2AIP, CDON, CDR2, CELSR1, CEMIP, CENPT,
CENPU, CEP120, CEP295, CEP43, CETN3, CFAP20, CFAP418, CFAP52, CFAP54, CFAP68, CFDP1, CGGBP1, CGRRF1, CHAMP1, CHCHD7, CHCT1, CHD1L, CHD2, CHD9, CHDH, CHFR, CHIC2, CHM, CHMP1B, CHMP3,
CHN2, CHPF2, CHRAC1, CHRNB2, CHTF8, CHTOP, CIAPIN1, CISD1, CISD2, CIT, CITED2, CIZ1, CKAP4, CKAP5, CLASP1, CLCN3, CLCN7, CLDN1, CLDN14, CLDN16, CLDN23, CLIC4, CLINT1, CLK3, CLNS1A,
CLOCK, CLP1, CLPP, CLTCL1, CLUH, CLUL1, CMTM8, CNBD2, CNIH1, CNIH2, CNKSR3, CNOT10, CNOT12, CNOT8, CNPPD1, CNST, CNTROB, COA1, COG8, COIL, COMMD1, COMMD2, COMMD4, COMMD8, COMTD1,
COPA, COPB1, COPG1, COPS2, COPS4, COPS5, COPS6, COPS7B, COPS8, COPS9, COQ3, COQ5, COQ9, COX16, COX7A2, CPD, CPE, CPLX2, CPNE8, CPSF1, CPSF4, CPSF6, CRBN, CREB3, CREB5,
CRELD2, CREM, CRIPT, CRKL, CRLF3, CRLS1, CRYGC, CRYZ, CSKMT, CSNK1D, CSPP1, CSRNP2, CSRP1, CSRP2, CSTF1, CSTF3, CTBS, CTIF, CTNNB1, CTNNBL1, CTR9, CTSA, CTSB, CTSH, CTXN2,
CUEDC1, CUEDC2, CUL4A, CUL7, CXXC5, CYB561D1, CYB5D2, CYB5R4, CYP8B1, CYREN, DAB1, DAGLB, DAPK2, DBF4B, DBI, DBR1, DCAF11, DCAF16, DCP1A, DCP1B, DCTPP1, DCUN1D4, DCUN1D5, DCXR, DDB1,
DDIT4, DDX1, DDX41, DDX42, DDX46, DDX47, DDX51, DDX55, DDX56, DENND10, DENND2B, DENND4A, DENND4B, DERL2, DERPC, DFFA, DGAT1, DGCR8, DHDDS, DHFR, DHRS13, DHTKD1, DHX16, DHX33, DHX34,
DHX8, DIABLO, DIDO1, DIMT1, DISC1, DLC1, DLL1, DLST, DMAC2, DMAP1, DMGDH, DNAAF19, DNAAF5, DNAAF8, DNAH11, DNAH14, DNAJA2, DNAJB12, DNAJB2, DNAJB6, DNAJB9, DNAJC10, DNAJC11, DNAJC19, DNAJC25,
DNAJC25-GNG10, DNAJC28, DNAJC7, DNLZ, DNM1, DNM1L, DNMT3A, DNPEP, DNPH1, DNTTIP2, DOCK4, DOCK6, DOHH, DOLK, DOP1B, DOT1L, DPF2, DPH1, DPP3, DPP9, DPY19L4, DR1, DRAP1, DRG2, DSC2,
DSCC1, DSP, DST, DSTYK, DTD2, DTWD1, DTX3L, DUS1L, DUS2, DUSP6, E2F3, E2F6, EAPP, EARS2, ECH1, ECI1, EDC4, EDEM1, EEF2, EEF2K, EEFSEC, EEPD1, EFL1, EFNA1, EFNB1,
EFTUD2, EGR1, EID2, EIF1AD, EIF1B, EIF2AK4, EIF2B4, EIF2B5, EIF2D, EIF2S2, EIF3E, EIF3F, EIF3G, EIF3H, EIF3M, EIF4A1, EIF4A3, EIF4E2, EIF4EBP2, EIF4H, EIF5A2, EIF5B, EIPR1, ELF1, ELF2,
ELK3, ELL, ELMOD2, ELMOD3, ELOVL3, ELOVL6, ELP1, ELP4, EMC7, ENC1, ENKD1, ENOX2, ENPP3, ENTPD5, ENTPD6, EPB41L4B, EPCAM, EPHA2, EPHB3, EPHB4, EPHX2, EPM2A, EPN1, EPRS1, EPS15,
EPS8, EPS8L3, ERCC2, ERCC5, ERCC6L2, ERLEC1, ERN1, ERV3-1, ESAM, ESCO1, ETNK1, ETV2, ETV6, EVA1B, EVL, EXD2, EXD3, EXOC1, EXOC2, EXOC3L4, EXOC7, EXOSC3, EXOSC5, EXOSC6, EXOSC9,
EXTL1, EXTL3, EYA3, F2, FAABTP, FAAH, FABP1, FADS1, FAHD1, FAM107B, FAM120B, FAM133B, FAM13A, FAM162A, FAM186A, FAM187A, FAM227B, FAM228B, FAM3C, FAM47E, FAM53C, FAM76A, FAM86B2, FAM8A1, FAM91A1,
FANCA, FANCC, FANCD2, FANCE, FANCI, FANCM, FASTKD2, FASTKD5, FAU, FBXL12, FBXL17, FBXL5, FBXO21, FBXO25, FBXO30, FBXO31, FBXO38, FBXO4, FBXO44, FBXO45, FDXACB1, FER, FGA, FGD4, FGFR1,
FGFR4, FHIT, FHL2, FIBP, FIG4, FIZ1, FKBP15, FKBP3, FKSG59, FKTN, FLNA, FLT3LG, FMC1, FMNL2, FMNL3, FN1, FNBP1, FOS, FOSL2, FOXA1, FOXJ3, FOXN2, FOXO3, FOXQ1, FOXRED2,
FPR1, FRA10AC1, FRG1, FRS2, FRS3, FRY, FSAF1, FSD1, FTL, FUS, FUT5, FUT6, FZD1, FZD5, G2E3, G6PC3, G6PD, GABARAPL1, GABRE, GADD45A, GADD45B, GAL3ST1, GALK1, GALK2, GAREM1,
GARS1, GATAD2A, GCFC2, GCLC, GDF15, GEMIN6, GEMIN7, GET1, GFI1, GFM1, GFM2, GGA2, GGA3, GGCT, GGNBP2, GGT1, GIN1, GINS3, GK5, GLRA1, GLRX2, GLRX3, GLS2, GLUL, GNAI2,
GNB1L, GNE, GNG4, GNPAT, GNPNAT1, GNPTG, GOLGA3, GON7, GORAB, GPATCH4, GPHRA, GPHRB, GPR158, GPR6, GPRC5C, GPS2, GPT2, GRINA, GRM1, GRM2, GRN, GRPEL2, GSDMD, GSPT1, GSTA4,
GSTCD, GSTK1, GSTO1, GSX1, GTF2H2C, GTF2H4, GTF2I, GTF3C3, GTF3C5, GTF3C6, GUCD1, GUK1, GUSB, GVQW3, H1-0, H1-10, H1-2, H2AC11, H2AX, H2BC17, H2BC4, H3C1, H4C1, H6PD, HAAO,
HAGH, HAUS8, HDAC11, HDAC2, HDAC5, HDAC7, HDDC3, HDGF, HEATR5A, HELQ, HEMK1, HERC3, HERPUD1, HES1, HEXIM1, HGD, HHATL, HIBCH, HIF1AN, HIKESHI, HIRA, HJV, HLA-A, HMGA1, HMGB1,
HMGCR, HMGN3, HMGN4, HMGXB3, HMOX1, HNF4G, HNRNPA0, HNRNPA1, HNRNPAB, HNRNPD, HNRNPH3, HNRNPLL, HNRNPUL1, HOXD1, HP, HPCAL1, HPN, HPS1, HPS4, HRAS, HRH3, HROB, HSD17B11, HSF2BP, HSF4,
HSP90AA1, HSPA1A, HSPA1B, HSPA1L, HTR1A, HTR5A, HUS1, ICE2, ID1, ID2, IDH1, IDH3B, IER3, IER3IP1, IER5, IER5L, IFT56, IFTAP, IGDCC4, IGF1R, IGF2R, IGFLR1, IGHMBP2, IGLV1-47, IKBKG,
IKZF3, IL17B, IL17RB, IL18R1, IL1R1, IL1RN, IL6R, IMMP1L, IMPA1, IMPDH2, INAFM1, INCA1, INHBE, INKA2, INO80C, INSIG2, INTS1, INTS12, INTS14, INTS5, IPO11, IPO4, IPO5, IPO8, IQGAP2,
IRAK4, IRF2, IRF2BPL, IRF9, IRS1, ISG15, ISLR2, ISM1, ITCH, ITFG1, ITGAV, ITGB1, JADE1, JAK3, JAML, JMJD4, JRK, JRKL, JSRP1, JUNB, KANSL3, KARS1, KAT5, KAT8, KATNA1,
KBTBD4, KCNB1, KCNC1, KCNE3, KCNH6, KCNJ11, KCNK12, KCNS2, KCTD11, KCTD18, KCTD20, KCTD5, KCTD8, KDM1A, KDM2A, KDM3B, KDSR, KGD4, KHK, KIAA0232, KIAA1143, KIAA1217, KIAA2013, KIF15, KIF16B,
KIF1C, KIF22, KIF2A, KIFAP3, KIFC3, KLB, KLC2, KLF11, KLHDC10, KLHDC4, KLHL12, KLHL20, KLHL27, KLLN, KMT2C, KNL1, KNTC1, KPNA3, KPNA4, KRAS, KRI1, KRR1, LACTB2, LAMP2, LARP1,
LARP1B, LARS2, LASP1, LATS1, LATS2, LCK, LDAH, LDB1, LDHA, LDLRAD4, LEMD3, LETM1, LHFPL5, LHPP, LIG1, LIG4, LIN54, LIPT1, LLGL2, LMBRD2, LNX2, LONP1, LONRF3, LPAR6, LRAT,
LRCH3, LRG1, LRIF1, LRMDA, LRP6, LRRC28, LRRC40, LRRC46, LRRC49, LRRC58, LRRC75B, LRRC8A, LRRFIP2, LSAMP, LSM11, LSM5, LTO1, LUC7L, LUC7L2, LY6G5C, LYPLA2, LYSMD1, LYZ, MAB21L3, MAD2L1BP,
MAD2L2, MAFA, MAFB, MAG, MAIP1, MALSU1, MAMDC2, MAML3, MAP1LC3B, MAP1S, MAP2K2, MAP2K7, MAP3K13, MAP3K6, MAP4, MAPK11, MAPK14, MAPK1IP1L, MAPK6, MAPK8IP2, MAPKAP1, MAPKBP1, MARCHF4, MARCHF8, MARK4,
MASP1, MASP2, MATCAP2, MBD2, MBD3, MBTPS1, MBTPS2, MCAT, MCFD2, MCM4, MCM7, MCM8, MCMBP, MCTP1, MDC1, MDH1B, MDH2, MDM4, MDN1, MED22, MED23, MED24, MED4, MED9, MEF2B,
MEIS1, MEMO1, MEPCE, METAP1, METAP1D, METAP2, METTL13, METTL15, METTL21A, METTL25, METTL2B, METTL5, METTL9, MFAP3L, MFF, MFSD1, MFSD12, MGRN1, MIB1, MICU2, MIEN1, MIS12, MIS18A, MIS18BP1, MITD1,
MIX23, MKKS, MKS1, MLEC, MLH3, MLLT1, MLXIPL, MMP15, MNAT1, MOK, MON1A, MON2, MORF4L2, MRO, MRPL1, MRPL10, MRPL12, MRPL21, MRPL24, MRPL3, MRPL30, MRPL35, MRPL38, MRPL4, MRPL40,
MRPL44, MRPL45, MRPL46, MRPL49, MRPL50, MRPL55, MRPL58, MRPL9, MRPS10, MRPS15, MRPS18B, MRPS18C, MRPS23, MRPS24, MRPS25, MRPS31, MRPS7, MRRF, MSH3, MSTO1, MSX1, MT2A, MTERF1, MTERF3, MTERF4,
MTF2, MTG1, MTG2, MTHFD1L, MTHFD2, MTIF2, MTLN, MTMR12, MTMR2, MTO1, MTR, MTRF1L, MTUS1, MVB12B, MXD1, MXRA7, MYC, MYO1B, MYO1F, MYO7A, MYO9B, MYOM1, MYRFL, MYSM1, MZT1,
N4BP1, N4BP2L1, NAA15, NAA20, NABP2, NAGLU, NAGPA, NAMPT, NANS, NAPB, NARF, NBEAL2, NBN, NCAPG, NCBP3, NCK1, NCKAP5L, NCOA4, NCOA7, NCSTN, NDST2, NDUFA10, NDUFA11, NDUFA12, NDUFA13,
NDUFA6, NDUFAB1, NDUFAF1, NDUFAF4, NDUFB7, NDUFC1, NDUFC2, NDUFC2-KCTD14, NDUFS3, NDUFS7, NDUFV2, NECTIN1, NECTIN2, NEDD4, NEIL2, NEK1, NEK5, NELFCD, NEMF, NET1, NEU1, NEU3, NEURL2, NFAT5, NFATC3,
NFE2L2, NFKB2, NFKBIA, NFS1, NFU1, NGLY1, NGRN, NHLRC1, NIP7, NKAIN4, NKAP, NKPD1, NLE1, NLRC4, NLRC5, NME1, NME2, NME6, NOC3L, NOC4L, NOL10, NOL11, NOL7, NOL9, NOM1,
NOP10, NOSIP, NOXA1, NPDC1, NPL, NPLOC4, NPM1, NPPB, NPRL3, NQO1, NQO2, NR1D2, NR1H2, NR1H3, NRBP1, NRIP1, NRSN2, NSA2, NSD3, NSFL1C, NSL1, NSMCE4A, NSUN4, NSUN5, NSUN6,
NUCLEOLIN, NUDC, NUF2, NUFIP2, NUP107, NUP155, NUP188, NUP214, NUP50, NUP54, NUPR1, NUS1, NUTM1, NXF1, NXN, NYAP1, OAZ1, OAZ3, ODAD4, ODC1, OGA, OGDHL, OGFOD2, OLFM1, OLFM2,
OMA1, ONECUT1, OPA1, OPRM1, ORAI1, ORC1, ORMDL3, OSBP2, OSBPL9, OSMR, OTUD7B, OXA1L, OXR1, OXSM, P2RX6, P4HA1, P4HB, PA2G4, PAAT, PACSIN2, PADI2, PAFAH1B3, PAFAH2, PALM2AKAP2, PAQR4,
PARL, PARP1, PARP10, PARP16, PARP9, PBK, PBX3, PC, PCBD2, PCCB, PCDH9, PCID2, PCLAF, PCM1, PCNA, PCNX1, PCNX4, PCSK1, PCTP, PDCD2L, PDCD5, PDCD6, PDE4C, PDE6D, PDE8A,
PDGFRB, PDHB, PDK4, PDLIM1, PDPR, PDRG1, PDS5A, PDS5B, PDSS1, PDXDC1, PDZD7, PDZK1, PER2, PERM1, PEX12, PEX3, PEX39, PEX5L, PEX6, PFKFB3, PFKFB4, PFN2, PGBD4, PGBD5, PGK1,
PGP, PGRMC1, PGRMC2, PHF1, PHF3, PHIP, PHKB, PHLPP2, PHRF1, PIAS4, PIGB, PIGBOS1, PIGF, PIGG, PIGH, PIGL, PIK3IP1, PIK3R1, PIKFYVE, PIM1, PINK1, PIP4P1, PIWIL2, PJA1, PKLR,
PKM, PKMYT1, PKP4, PLAG1, PLCH1, PLEKHA3, PLEKHA8, PLEKHG2, PLEKHG4, PLEKHM3, PLK4, PLOD2, PLS1, PLSCR4, PLXDC1, PLXNB1, PLXNB3, PLXND1, PMPCB, PMS2, PNN, PNPLA6, PNPLA8, PNRC1, POFUT3,
POLA1, POLA2, POLD3, POLDIP3, POLG, POLM, POLR1D, POLR1H, POLR2C, POLR2I, POLR2J, POLR2M, POLR3B, POLR3C, POLR3E, POM121, POM121C, POM121L2, POP1, POP4, POR, PPA2, PPARD, PPARGC1A, PPFIA3,
PPHLN1, PPID, PPIH, PPIL4, PPIP5K2, PPM1D, PPM1G, PPM1H, PPP1CB, PPP1R10, PPP1R15A, PPP1R21, PPP1R35, PPP1R37, PPP1R3E, PPP1R9A, PPP2CB, PPP2R3B, PPP2R5B, PPP4R2, PPP4R3B, PPP5D1P, PPP6C, PPP6R3, PPT1,
PRC1, PRDX1, PRICKLE3, PRICKLE4, PRKAB1, PRKAB2, PRKCQ, PRKDC, PRLHR, PRLR, PRMT5, PRODH2, PROZ, PRPF18, PRPF3, PRPF38A, PRRG2, PRRT1B, PRSS27, PRTG, PSCA, PSD3, PSMA1, PSMA6, PSMB9,
PSMC4, PSMD11, PSMD14, PSMD3, PSMD6, PSMD9, PSME3, PSMF1, PSMG3, PSMG4, PSPH, PSRC1, PSTK, PTCD1, PTDSS1, PTEN, PTGES3, PTK2, PTK7, PTMA, PTPN1, PTPN11, PTPN12, PTPN9, PTPRN,
PTPRS, PTRH2, PUS7L, PWWP2B, PWWP3A, PXK, PXT1, PYCR1, PYGO2, PYROXD1, PYROXD2, PYURF, R3HCC1, RAB11A, RAB17, RAB18, RAB27A, RAB31, RAB32, RAB37, RAB42, RAB43, RABGGTA, RABL2B, RAD1,
RAD9B, RADIL, RAF1, RALGAPA1, RANBP1, RANBP3, RANBP6, RANBP9, RAP1B, RAP1GAP, RAP2B, RAP2C, RARS1, RASSF4, RBAK, RBAK-RBAKDN, RBBP5, RBBP6, RBBP8, RBFOX2, RBM15B, RBM17, RBM18, RBM19, RBM22,
RBM23, RBM28, RBM34, RBM45, RBM47, RBM7, RBMX, RBP4, RBPJ, RBSN, RC3H1, RCAN3, RCL1, RCN1, RCOR1, REPS1, RERE, RESP18, RETREG2, RETSAT, REV1, REXO4, RFESD, RFFL, RFK,
RFXANK, RGN, RGS14, RGS20, RGS5, RGS9, RHEX, RHOA, RHOB, RHOF, RHOT2, RIDA, RIF1, RINT1, RIOX1, RIPK1, RIPK2, RLF, RMC1, RMDN2, RMI2, RNF103, RNF111, RNF115, RNF130,
RNF149, RNF168, RNF19A, RNF19B, RNF216, RNF24, RNF41, RNF43, RNF6, RNF7, RNH1, RO60, ROMO1, RP9, RPAP1, RPH3AL, RPL10, RPL10A, RPL22, RPL22L1, RPL23, RPL27, RPL27A, RPL28, RPL3,
RPL32, RPL36, RPL36A, RPL36A-HNRNPH2, RPL37, RPL6, RPL7A, RPL7L1, RPRM, RPS10, RPS10-NUDT3, RPS15, RPS18, RPS19, RPS19BP1, RPS2, RPS20, RPS4Y1, RPS7, RPTOR, RRAGA, RREB1, RRP1, RRP15, RRP1B,
RRP7A, RSAD1, RSBN1, RSF1, RSL1D1, RSRC2, RTEL1, RTEL1-TNFRSF6B, RTKN, RTKN2, RTL10, RTN4, RTTN, RXRB, S100PBP, SAAL1, SACK1D, SACM1L, SAE1, SAFB, SAFB2, SAMD12, SANBR, SAP18, SAP30,
SAR1B, SARDH, SASS6, SAT1, SAXO1, SAXO4, SCAF1, SCAMP1, SCAMP5, SCAND1, SCAND3, SCAPER, SCFD1, SCG3, SCGN, SCN4B, SCNM1, SCP2, SCRIB, SCRT1, SDAD1, SDC1, SEC13, SEC14L1, SEC16A,
SEC22B, SEC23A, SEC24A, SEC31A, SEC61A1, SELENOP, SEMA3B, SEMA4C, SEMA6A, SEMA6C, SEPTIN10, SEPTIN11, SERINC5, SERPINF1, SERTAD2, SETD5, SEZ6, SF3A3, SF3B6, SFI1, SFXN3, SGK1, SGO1, SGO2, SH2B1,
SH3D19, SH3GL1, SH3TC1, SH3YL1, SHF, SHMT1, SIAE, SIDT2, SIK2, SIRT6, SIX5, SKP1, SKP2, SLBP, SLC12A1, SLC12A4, SLC13A3, SLC17A6, SLC17A9, SLC18B1, SLC1A5, SLC22A4, SLC24A1, SLC25A1, SLC25A10,
SLC25A12, SLC25A23, SLC25A36, SLC25A5, SLC25A51, SLC26A1, SLC29A1, SLC2A4RG, SLC2A9, SLC30A6, SLC31A1, SLC33A1, SLC35A3, SLC35B1, SLC35E1, SLC35F5, SLC38A11, SLC38A2, SLC38A6, SLC38A7, SLC39A13, SLC39A3, SLC39A4, SLC44A1, SLC45A4,
SLC51B, SLC66A3, SLC6A6, SLC71A1, SLC71A3P, SLC7A11, SLC7A6, SLC8B1, SLC9A1, SLC9A7, SLCO2B1, SLCO4C1, SLIRP, SLU7, SLX9, SMAD4, SMAD5, SMAD7, SMARCAD1, SMARCAL1, SMARCD2, SMG5, SMG8, SMIM12, SMIM14,
SMIM20, SMIM30, SMLR1, SMPD3, SMPDL3A, SMYD5, SNAP23, SNAP47, SNAPC2, SNAPC3, SNAPC4, SNORC, SNRNP27, SNRNP35, SNRPB, SNRPD1, SNRPD3, SNRPE, SNTG1, SNX1, SNX17, SNX22, SNX30, SNX4, SOCS4,
SOCS7, SOD2, SORBS3, SORL1, SOS1, SOS2, SOWAHC, SPA17, SPAG16, SPAG4, SPAST, SPATA20, SPATA4, SPATA6L, SPATS2L, SPCS2, SPHK1, SPOCK2, SPON2, SPOP, SPOPL, SPRED2, SPRY1, SPRY2, SPRYD4,
SPRYD7, SRA1, SRARP, SRCAP, SRCIN1, SRGAP1, SRP54, SRPK1, SRRD, SRRM3, SRSF11, SRSF3, SRSF4, SRSF6, SRSF7, SSBP1, SSR1, SSTR5, ST6GAL1, ST6GALNAC2, STAG1, STAR, STARD3, STARD6, STAT1,
STAT3, STEAP1, STIP1, STK17B, STK25, STK4, STMN1, STMN3, STMP1, STOML2, STX16, STX16-NPEPL1, STX18, STX3, STX8, STXBP3, STYXL1, SUB1, SUCLA2, SUDS3, SUFU, SUGT1, SUPT3H, SUPT4H1, SURF6,
SUSD2, SVIP, SVOP, SYMPK, SYN1, SYNCRIP, SYNM, SYP, SYT4, SYVN1, TAB1, TAB3, TACC3, TACO1, TADA1, TAF11, TAF12, TAF1C, TAF2, TAF4B, TAF9B, TAFA2, TAOK1, TAP1, TAP2,
TAS1R1, TASOR2, TATDN3, TBC1D13, TBC1D16, TBC1D19, TBC1D22A, TBC1D2B, TBC1D31, TBC1D4, TBCB, TBCD, TBL1X, TBL1XR1, TBX3, TCAF1, TCEA1, TCF3, TCIRG1, TCTA, TDP2, TDRD3, TDRD7, TEFM, TENT5A,
TERF2, TERF2IP, TEX2, TEX30, TF, TFAM, TFB2M, TFEB, TFRC, TGFB1, TGFBI, TGFBR2, TGIF1, TGIF2, TGM2, TGOLN2, TGS1, THADA, THAP10, THAP12, THAP3, THAP4, THAP5, THOC2, THUMPD2,
TIAL1, TIFA, TIGD1, TIGD2, TIMM10B, TIMM22, TIMM29, TIMM44, TIMP1, TIPRL, TJP3, TK1, TKFC, TLCD3B, TLE1, TLE2, TLE6, TLL2, TLN1, TM2D2, TMA16, TMBIM1, TMBIM6, TMC7, TMCC3,
TMCO6, TMED10, TMED2, TMEM101, TMEM106B, TMEM129, TMEM134, TMEM144, TMEM14B, TMEM161B, TMEM167B, TMEM168, TMEM170A, TMEM177, TMEM179, TMEM181, TMEM184A, TMEM214, TMEM216, TMEM230, TMEM242, TMEM245, TMEM248, TMEM39A, TMEM41A,
TMEM51, TMEM68, TMEM79, TMEM91, TMEM98, TMSB10, TMT1B, TMX3, TNFRSF10C, TNFRSF10D, TNPO1, TNRC6A, TNRC6B, TNRC6C, TNS1, TNS3, TOB1, TOB2, TOM1, TOMM20, TOMM22, TOMM34, TOMM5, TOMM6, TOMM7,
TOP1, TOP2B, TOP3B, TOR1A, TOR1AIP1, TOR4A, TP53, TPGS1, TPH2, TPM1, TPRG1L, TPRKB, TPRN, TPST1, TRA2A, TRABD2A, TRADD, TRAM1, TRAPPC1, TRAPPC12, TRAPPC3, TRAPPC5, TRAPPC6B, TRAPPC9, TRIB1,
TRIM24, TRIM25, TRIM27, TRIM33, TRIM47, TRIM67, TRIP4, TRIR, TRMT10C, TRMT13, TRMT2A, TRMT5, TRMT6, TRMT61B, TRMU, TRPC7, TRUB1, TSEN2, TSFM, TSGA10, TSKU, TSLIG3B, TSNAX, TSNAX-DISC1, TSPAN10,
TSR3, TSSK6, TTC19, TTC23, TTC33, TTC39C, TTC4, TTC7A, TTLL11, TTLL12, TTLL4, TTYH1, TUBA1C, TUBB2A, TUBB4B, TUBG2, TUT1, TUT7, TXNDC15, TXNDC5, TXNDC9, TXNIP, TXNRD1, TXNRD2, TYW3,
TYW5, U2AF2, U2SURP, UBA1, UBA6, UBC, UBE2B, UBE2D3, UBE2G1, UBE3D, UBE4A, UBE4B, UBFD1, UBL5, UBOX5, UBR1, UBR3, UBR4, UBR7, UCHL5, UGCG, UGDH, UGGT1, UGT2A3, UGT2B10,
UMPS, UNC13A, UNC45A, UNC80, UPF3A, UQCC4, UQCC6, USF2, USP13, USP19, USP3, USP30, USP32, USP36, USP38, USP4, USP40, USP42, USP43, USP47, USP6NL, USP8, USP9X, USPL1, UTP14A,
UTP23, UTP3, UTP4, UTP6, UTS2B, UXS1, VAMP1, VARS1, VARS2, VASP, VCPKMT, VGF, VGLL4, VIRMA, VKORC1, VMAC, VMP1, VNN3P, VPS11, VPS13B, VPS13D, VPS25, VPS28, VPS29, VPS33A,
VPS33B, VPS36, VPS4A, VPS51, VPS52, VPS72, VRK3, VRTN, VSNL1, VWC2L, WASHC2A, WASHC2C, WDHD1, WDR11, WDR20, WDR24, WDR25, WDR31, WDR36, WDR53, WDR70, WDR74, WHRN, WIPI2, WIZ,
WRAP53, WRAP73, WSB2, WTAP, WTIP, WWC1, WWOX, XKR9, XPO6, XRN1, XRRA1, XTBD1, XYLB, YAF2, YAP1, YARS1, YBX1, YIPF2, YJU2, YJU2B, YPEL3, YTHDF2, YWHAE, YWHAQ, ZBBX,
ZBED11, ZBED4, ZBED6, ZBTB35, ZBTB38, ZBTB4, ZBTB40, ZBTB41, ZBTB45, ZC3H11A, ZC3H12A, ZC3H4, ZC3H6, ZC3HC1, ZCCHC2, ZCCHC4, ZCCHC8, ZCWPW1, ZDHHC18, ZER1, ZFAND3, ZFAND5, ZFHX2, ZFP30, ZFP36,
ZFP36L2, ZFP37, ZFP69B, ZFPL1, ZFR2, ZFY, ZFYVE26, ZFYVE27, ZGPAT, ZKSCAN4, ZMAT2, ZMYND8, ZNF106, ZNF117, ZNF12, ZNF143, ZNF148, ZNF180, ZNF184, ZNF189, ZNF202, ZNF223, ZNF224, ZNF232, ZNF234,
ZNF253, ZNF26, ZNF268, ZNF277, ZNF282, ZNF286A, ZNF3, ZNF30, ZNF317, ZNF350, ZNF354A, ZNF354B, ZNF397, ZNF398, ZNF419, ZNF420, ZNF425, ZNF426, ZNF443, ZNF451, ZNF461, ZNF473, ZNF490, ZNF491, ZNF501,
ZNF503, ZNF524, ZNF529, ZNF554, ZNF563, ZNF581, ZNF587B, ZNF589, ZNF593, ZNF594, ZNF609, ZNF623, ZNF641, ZNF644, ZNF670, ZNF670-ZNF695, ZNF689, ZNF703, ZNF721, ZNF746, ZNF775, ZNF780A, ZNF781, ZNF791, ZNF839,
ZNF846, ZNHIT3, ZNHIT6, ZSCAN12, ZSCAN16, ZSCAN22, ZSCAN30, ZSCAN9, ZSWIM7, ZSWIM9, ZZEF1

Transcription factor: ZNF614 (zinc finger protein 614)
